Organism: Homo sapiens
Source: miEAA, miRTarBase mature

microRNAs (36):
- hsa-miR-106b-3p
- hsa-miR-1247-3p
- hsa-miR-1288-5p
- hsa-miR-1297
- hsa-miR-1910-3p
- hsa-miR-1976
- hsa-miR-26a-5p
- hsa-miR-26b-5p
- hsa-miR-298
- hsa-miR-3145-5p
- hsa-miR-345-3p
- hsa-miR-3622a-3p
- hsa-miR-3622b-3p
- hsa-miR-4279
- hsa-miR-4465
- hsa-miR-4493
- hsa-miR-455-3p
- hsa-miR-4722-3p
- hsa-miR-4793-3p
- hsa-miR-485-5p
- hsa-miR-544b
- hsa-miR-5571-5p
- hsa-miR-5694
- hsa-miR-5697
- hsa-miR-605-3p
- hsa-miR-6126
- hsa-miR-615-3p
- hsa-miR-6511a-5p
- hsa-miR-6727-3p
- hsa-miR-6732-3p
- hsa-miR-6747-3p
- hsa-miR-6765-3p
- hsa-miR-6778-3p
- hsa-miR-6884-5p
- hsa-miR-7162-3p
- hsa-miR-7703

microRNA set: UQCR11
